Organism: Homo sapiens
Source: miEAA, NPInter mature

microRNAs (15):
- hsa-miR-1286
- hsa-miR-185-3p
- hsa-miR-214-3p
- hsa-miR-2278
- hsa-miR-30c-1-3p
- hsa-miR-30c-2-3p
- hsa-miR-3142
- hsa-miR-4259
- hsa-miR-4291
- hsa-miR-4306
- hsa-miR-541-3p
- hsa-miR-574-3p
- hsa-miR-675-3p
- hsa-miR-761
- hsa-miR-940

microRNA set: HSPB2
